regulation of epithelium regeneration
Rattus norvegicus, Gene Ontology annotations

Any process that modulates the frequency, rate or extent of epithelium regeneration.

Identifier: GO:1905041
Synonyms: regulation of regeneration of epithelium
Parent terms: is a regulation of developmental growth
Regulates: regulates epithelium regeneration
Child terms with annotated genes: negative regulation of epithelium regeneration (1); positive regulation of epithelium regeneration (1)
Aspect: biological process
Evidence codes: ISO sequence orthology

Genes annotated directly: involved in, ISO (4):
- Mir29b-3 (microRNA mir-29b-3)
- Mir29b2 (microRNA 29b-2)
- Mir29b1 (microRNA 29b-1)
- Eppk1 (epiplakin 1)

Further genes annotated to more specific terms (2):
- Dusp10 (dual specificity phosphatase 10)
- Serpine1 (serpin family E member 1)
